Pathway: beta-Alanine Metabolism
Species: Rattus norvegicus
Database: SMPDB, Enrichment Map gene sets
Identifier: SMP0000007
Note: members projected from human orthologs

Genes (9):
Gad1, Dpyd, Aldh6a1, Dpys, Cndp1, Aldh2, Upb1, Aoc3, Abat
